Gene list: island of Calleja major
Species: Mus musculus
Database: Enrichr library Allen Brain Atlas
Set type: genes expressed above or below the brain average in a brain structure
Resource: http://www.brain-map.org/

Up-regulated or higher (301):
Ccdc6 Pcdhb12 Cxcr4 S100pbp Dguok Wfdc9 Pitpnm2 OR1I1 Strn Mnx1 CYP3A7 Glce Arx Robo1 Tcerg1l Adora2a Tbc1d8 Dcx Phlda1 Hyal2 Dgkb Pdyn Rbm3 Lhx9 Ube2c
Gpr88 KIAA1462 Trim59 Mchr1 C11ORF96 Phka1 Snx25 Kctd8 Galnt13 Tifa Kcnab1 Dppa2 Tff3 Gpbp1l1 Prkch C9ORF116 Kcnip2 Gpr6 Atp7b Grm3 Slc17a8 Drd3 Meis2 Tmem201 Flrt3
Adam12 Rcvrn Rbck1 C2ORF44 Elmo1 Lingo3 Kcnj2 Tmem131l Nfatc3 Tac1 Acy1 Kcna5 Sema5b Tmod3 Lcor Cxadr C2cd2l Adamts18 Rgs9 Sytl5 Gnal Kcnk2 Scmh1 Carhsp1 Pmm2
Plekha5 Flt3l Sowaha Entpd1 Rbm34 Tmem64 Cyria Ivns1abp Trip6 Dhx32 C14ORF80 Tmem88 Exosc5 Rasd2 Efhc2 Aldh1b1 Tmod1 Osbpl8 C4ORF29 Chmp2a Chn2 Ddx5 Shkbp1 Serpina9 Col2a1
Wdr17 Clip4 ATP5J2-PTCD1 Tmed1 Kcnq5 Ca12 Pcdh8 Or5a1 Ssbp4 Dbr1 Zswim6 Kdm3a Rarb Akap1 Inf2 Gpr149 Pkp4 Tacr1 Srsf7 Depdc7 Gabrg3 Dlx6 Crybg3 Tomm70a Col6a1
Prkd1 C19ORF57 Gad2 Prpf38b Ric8b Tent2 Bbs10 Ets2 MZT2A Ankrd45 Spock3 Wnt16 Tsc22d1 Hirip3 Sox8 Cd1d1 Chmp1b Wnt2 Cntnap2 ZNF595 Sertad4 Pde7b Kiss1r Gata2 Gpr83
Trerf1 Xpc C16ORF46 Ubap2 Smad4 Traip Ca11 Cartpt Alcam Smpd3 Rem2 Rasgrp2 C20ORF27 Pard3 Hspa2 Wfs1 Hpca Itgb1bp1 Rbpjl Phf2 Samd12 Slc41a1 Prkar2b Mvk Actn1
Snca Mmp7 Khdrbs2 Pde1c Tbxa2r Pde10a Sh2d5 Ntn1 Nt5dc1 Shisa9 Rap2b Drd1 Spata13 Ppp1r9a Usp50 Man1a Serpinb2 Clec4d Map6d1 Tesc Kcna4 Phactr1 Cpsf3 Unc79 C20ORF195
Fbxo22 Slmap Mcm3ap Nrg2 Nr2c1 Rnasel Ccs Lin7a Fam117a Lhfpl4 Adcy5 Stk11 Foxm1 Cdca8 Nup93 Krt26 Cdo1 Ypel2 Penk Gng7 Clec4a2 Sntg2 Lca5 Rps6ka5 Pcdhga10
Pttg1ip Bex4 Zbtb7b Zbtb2 Kazn Pou3f4 Abcg8 Elmod1 Ipo13 Cacng4 Trhr Lrrc20 Dock10 Stard5 Tsn Lypd1 Cpne5 Gad1 Bhlhb9 Ift74 Zbtb20 Kbtbd11 Cntrob Erlin1 Ablim2
Oprk1 Pcdhga9 Chuk Gpank1 Upb1 MGC50722 Drd2 Morn1 Troap Crisp2 Klhl7 Igf1 Lrrn3 Gucy1b1 Cd79b Bcl11b Gprin3 Scn10a Otulinl Stk26 Arpc1a Chrm4 Usp28 Cbr3 Slc26a3
Ptpn5 Ppp1r1b Hmgn1 Znrf1 Ppp1r2 Grm7 Gnb4 Map2k1 Peg10 LOC646862 Tmtc2 Rgs2 Pnma2 Tbc1d16 Agbl2 Tial1 Pde4b Neto1 Nlrc5 Gtf3c1 Cacna2d3 Gucy1a1 Fig4 Lpl Cdhr3
Tox4

Down-regulated or lower (299):
A1bg, A4galt, Acaca, Acadvl, Acox2, Acsm4, Adcyap1, ADH1C, Adipor2, Adpgk, Adprhl1, Aifm3, Airim, Ak8, Ankrd13d, Ankrd16, Ankrd34c, Apba1, Apobr, Apol8, Arap1, Arfip1, Arl11, Arrdc1, Asah2,
Ascc3, Asgr1, Atmin, Atp13a2, Atp1a4, Atp7a, Atp9b, B3gnt7, Bcdin3d, Bend6, Bmp5, C11ORF74, C12ORF29, C12ORF66, C16ORF59, C1ORF115, C1ORF194, C2cd2, C5ar1, C6ORF106, C7ORF55, Cacybp, Casp8, Cby3, Ccdc78,
Ccdc82, Cd3d, Cd40, Cd83, Cd84, Cda, Cdh18, Cdh26, Cdk14, Cep72, Chchd5, Chchd7, Chlsn, Clic6, Clk3, Commd5, Cpeb1, Cpxcr1, Crygc, Csad, Ctif, Ctla4, Cubn, CXORF21, Cybrd1,
CYP4F2, Dars1, Ddx56, Ddx59, Dennd4c, Dhx29, Dio1, Dnajc1, Dynlt5, Edem3, Eif2b3, Ephb2, Erbb2, Fam234a, Fam8a1, Fanci, Fbln1, Fbln7, Fbn1, Fbxo16, Flnb, Foxi1, Foxo4, Frmpd1, Fsd1l,
Fstl3, Fth1, Fundc1, G6pc3, Gab3, Gale, Gas6, Gfral, Gjb6, Glb1, Gli2, Gnptab, Golt1a, Gon4l, Gpn1, Greb1, Grsf1, Gsdma, Hdac1, Hecw1, Hes2, Hnrnpf, Htra2, Ift81, Ints4,
Iqcg, Itga1, Itgad, Itih4, Itpkb, Jak1, Kdm4c, KIAA1407, Kif13b, Kifc3, Klb, Klc2, Krt27, Lamp1, Ldhd, Lig3, Lim2, Limk1, LOC100652824, LOC102723899, Lrrn4cl, Lsamp, Ltbp3, Lynx1, Magee2,
Map2k2, Map3k6, Mapk13, Mapkapk2, Marchf1, Mast1, Mastl, Mbd1, Mblac2, Mfsd6, Minpp1, Mmaa, Mmp8, Mpp4, Mrpl47, Mrps18c, Mrps2, Mrps34, Mybpc1, Myo7a, Naa20, Naf1, Ncor2, Nek3, Nfic,
Nmnat1, Nol10, Nop10, Nqo2, Nrn1, Nsdhl, Nudt22, Nudt5, Or52l1, Otop1, Otor, Ovch2, Pakap, Pappa2, Parp10, Parp16, Pde6c, Pdgfa, Phpt1, Phyh, Pias3, Pinx1, Pklr, Plaat3, Plcz1,
Plg, Pnpla3, Poglut1, Poll, Pon2, Pparg, Prdx4, Prkaa1, Prr23a1, Prr9, Ptgis, Tns1, Rab38, Rab43, Rbfa, Rbm39, Recql4, Rhbdf2, Rnaseh1, Rnf41, Rnf7, Rp1l1, Rragb, Rtel1, Rtp4,
Rusc2, Rxrb, Sack1e, Sardh, Sash1, Cd36, Scel, Sgsh, Sh2b2, Shox2, Slc22a4, Slc25a20, Slc2a2, Slc38a1, Slc38a12, Slc4a2, Slc6a2, Snap91, Snrnp25, Soat2, Sox21, Spa17, Spin4, Spsb2, Sri,
Srpra, St3gal6, Stap2, Stk39, Stxbp1, Taf12, Tap1, Tas1r2, Tbc1d1, Tbc1d25, Tbc1d2b, Tcp11l1, Tdp2, Tdrd9, Tigd5, Tlr1, Tmem150c, Tmem154, Tmem216, Tmx1, Trabd, Tsc22d4, Tsen2, Tspan8, Ttn,
Tulp4, Txnrd3, Tymp, Uba3, Ubxn11, UGT2B28, Urb2, Usp44, Usp51, Vamp1, Vps13a, Vps36, Wdr25, Wwox, Xpo4, Yeats2, Zdhhc12, Zfp609, Zic3, Zmat2, ZNF585A, ZNF665, Znhit6, Zyx
